Organism: Canis lupus familiaris
Source: Gene Ontology annotations
Aspect: biological process
Evidence codes: IBA biological aspect of ancestor; IEA electronic annotation; ISS sequence or structural similarity

Genes annotated directly (3):
- CANX (calnexin): involved in, IEA; ISS
- SH3GL2 (SH3 domain containing GRB2 like 2, endophilin A1): involved in, IBA
- STON1 (stonin 1): involved in, IBA

Genes annotated directly: involved in, IBA; IEA (6):
- FCHO2 (FCH and mu domain containing endocytic adaptor 2)
- BLTP1 (bridge-like lipid transfer protein family member 1)
- SYNJ2 (synaptojanin 2)
- OPHN1 (oligophrenin 1)
- SNCG (synuclein gamma)
- SNCA (synuclein alpha)

Genes annotated directly: involved in, IEA (20):
AMPH AP2A1 AP2B1 AP2M1 AP3B2 AP3M2 CAPN2 DIAPH1 DNM3 PIK3C3 SGIP1 SH3GL1 SNCB SYNJ1 SYT1 SYT12 SYT13 SYT2 SYT5 SYT8

Further genes annotated to more specific terms (10):
QTRT1, PICALM, LOC119867035, DNAJC6, A0A8I3P9Q7, ITSN2, DNM1, MX1, MX2, SNAP91

GO term: synaptic vesicle endocytosis
A vesicle-mediated transport process, in which the synaptic vesicle membrane constituents are retrieved from the presynaptic membrane on the axon terminal after neurotransmitter secretion by exocytosis. Synaptic vesicle endocytosis can occur via clathrin-dependent and clathrin-independent mechanisms.
Identifier: GO:0048488
Parent terms: is a presynaptic endocytosis; part of synaptic vesicle recycling
Child terms with annotated genes: synaptic vesicle budding from presynaptic endocytic zone membrane (7); synaptic vesicle uncoating (3); clathrin-dependent synaptic vesicle endocytosis (3)
